# RABGGTA

Organism: Homo sapiens
Source: Enrichr library BioPlex 2017
Set type: proteins that physically interact with the named protein or belong to its complex
Resource: http://bioplex.hms.harvard.edu/

Genes (20):
- CHM (CHM Rab escort protein)
- CHML (CHM like Rab escort protein)
- DPCD (deleted in primary ciliary dyskinesia homolog (mouse))
- ENSA (endosulfine alpha)
- GAPDH (glyceraldehyde-3-phosphate dehydrogenase)
- HACL2 (2-hydroxyacyl-CoA lyase 2)
- LAMP3 (lysosome associated membrane protein 3)
- RAB1A (RAB1A, member RAS oncogene family)
- RAB1B (RAB1B, member RAS oncogene family)
- RAB29 (RAB29, member RAS oncogene family)
- RAB30 (RAB30, member RAS oncogene family)
- RAB31 (RAB31, member RAS oncogene family)
- RAB32 (RAB32, member RAS oncogene family)
- RAB5A (RAB5A, member RAS oncogene family)
- RAB6B (RAB6B, member RAS oncogene family)
- RAB7B (RAB7B, member RAS oncogene family)
- RAB9A (RAB9A, member RAS oncogene family)
- RAB9B (RAB9B, member RAS oncogene family)
- RABGGTB (Rab geranylgeranyltransferase subunit beta)
- YKT6 (YKT6 vesicular SNARE protein)
